Transcription factor: GPBP1 (GC-rich promoter binding protein 1)
Species: Homo sapiens
Database: ChEA3 tissue library, innate immunity
Content: genes co-expressed with the factor in samples of this tissue

Co-expressed genes (300):
RAB21, ARID4B, SNIP1, YTHDC1, TRA2A, RSRC2, FMR1, DNAJC6, CSRP2, CCDC117, DNAJA1, SMARCA5, SAMD4A, SPART, MIER3, USP42, ARMCX1, SLC6A15, HDIP1, DNAJB4, TSC22D2, HNRNPH3, FXR1, RRN3, CAVIN4,
ZNF322, ATF7IP, RAB12, ZBTB10, DUSP8, SLC37A3, EPC1, HNRNPM, RBM24, KANSL1L, RAI2, TIPRL, FZD6, UBXN2A, CRY1, STRN3, CCDC181, ZBTB5, ZDBF2, RGPD1, SSB, DYRK1A, KCTD8, ELOVL4, TOP1,
SLC8A2, ESF1, EPHA4, TAF7, AIDA, AFF4, TIA1, HSPA12A, CUL3, RNF11, DNAH10, FOXJ1, AMOTL2, CEP162, RAB22A, FUBP1, ARMH4, MATCAP2, PSPC1, CSRNP2, ELAVL3, RASSF8, SH3BGRL2, HSPA13, NKAPD1,
CDC42EP4, PLK2, KHDRBS3, WDR19, CFAP210, WDR47, TENT4A, FRS2, SEMA3A, FAM177A1, RRAGC, MIA3, B4GALT4, SAMD8, PLEKHA4, HDX, AASS, JMY, RIMKLB, ARHGAP12, AC019097.7, RABGAP1, PCDHA12, DHX36, RBMXL1,
MTMR9, ZRANB1, PPP1R3F, EIF4A2, UNC5C, KIDINS220, UBFD1, CDR1, ZNF300, MAP4K5, NXN, CPNE8, PAF1, RSF1, CYP2U1, MAP4K4, PCDHAC1, RSPH4A, EIF3A, TNFAIP1, EPB41L5, CC2D2A, VAV2, PPP4R2, CCDC82,
CAMSAP3, MEX3C, CHD2, BASP1, PPP2R2A, SNW1, BAALC, EFNA2, PTP4A1, TCEAL7, CFAP43, PRKCE, RNF8, FAXC, ZNF644, KMT5B, OGA, MAPK8, TNRC6C, SCN8A, FUBP3, WASL, TMEM151B, TCF7L1, NPTX2,
NUCLEOLIN, PTBP2, EFNA3, BRAF, RBBP6, AXIN2, GOLGA4, SUCO, KDM5B, TACR3, ZHX2, FERMT2, PPIL4, FGF2, TLK2, EDA2R, PUM1, RSPRY1, TMEM237, MAPK8IP2, KRTAP5-2, BMPR2, CAMTA1, GTPBP1, GNG4,
METAP2, FBXO3, GKAP1, ZNF326, MAP7D2, TMEM170A, RRAS2, KAT6A, SMC3, PHIP, SRP54, SRSF12, ZFPM2, OTUD3, GABPB1, PCDH19, RNF144A, IWS1, NEDD4L, MLF1, ABHD17C, ZC3H18, LMTK2, SPATS2L, POLR2A,
PPP2CB, ALS2, NECTIN3, DTX3, CFAP53, PARD3, C2orf66, NPY1R, WLS, PCDH17, ZCCHC14, ZNF827, PCDHA11, GRB14, EN2, ADGRV1, MAGI2, MAP3K9, CREBRF, REV3L, FAM184A, NEDD1, KCNT2, UBE2H, CADM2,
PPIG, IFT57, USP47, TXNDC16, NPIPP1, YWHAE, HS6ST2, EPC2, MFAP1, TNKS, MEX3B, ZNF711, SLC17A8, LRCH2, UNCX, TINCR, GABBR1, ZIM2, CHIC1, CACNA2D2, IRS1, HNRNPH1, FAM76B, MAL2, E2F5,
CTNNB1, SCAND3, CDKN1B, KMT2A, CH17-5A7.1, LHFPL6, HSPA4L, HMGB1P20, DMPK, YES1, TTBK1, DONSON, APPBP2, DDIT4, LSM14A, PPID, SMAD4, OPTN, HECW2, ARL13B, CFAP91, CDK5R1, SRSF10, RALYL, DYNC1LI1,
PCDHA7, PRKCI, RUNDC3A, SEC61A2, JAM3, TMEM263, TRPC1, KRTAP5-1, PLSCR4, BPTF, GREB1L, VWA3A, BOD1, UBA6, SENP2, ZNF721, CCSER2, TJP1, LIPG, SPAG1, PREPL, NAALAD2, RPS6KC1, ZKSCAN2, TRIM36
